Term: teeth hard tissue disease
Species: Homo sapiens
Database: DISEASES (Jensen lab), knowledge channel; confidence from 1 to 5
Identifier: DOID:214
Synonyms: tooth hard tissue disease
Parent terms: is a tooth disease
Child terms with annotated genes: dental enamel hypoplasia (31)

Genes annotated directly: confidence 5, MedlinePlus | confidence 4, UniProtKB-KW (18):
ACP4, AMBN, AMELX, AMTN, DLX3, ENAM, FAM20A, GPR68, ITGB6, KLK4, LAMB3, MMP20, ODAPH, RELT, SACK1H, SLC24A4, SP6, WDR72

Genes annotated directly: confidence 4, UniProtKB-KW (7):
- CNNM4 (cyclin and CBS domain divalent metal cation transport mediator 4)
- LTBP3 (latent transforming growth factor beta binding protein 3)
- PEX1 (peroxisomal biogenesis factor 1)
- PEX6 (peroxisomal biogenesis factor 6)
- ROGDI (rogdi atypical leucine zipper)
- SLC10A7 (solute carrier family 10 member 7)
- SLC13A5 (solute carrier family 13 member 5)

Genes annotated directly: confidence 5, MedlinePlus (6):
ARHGAP6 COL7A1 LAMA3 COL17A1 LAMC2 KLF14
